sele
Homo sapiens, Harmonizome dataset GeneRIF Biological Term Annotations

selectin E. The protein encoded by this gene is found in cytokine-stimulated endothelial cells and is thought to be responsible for the accumulation of blood leukocytes at sites of inflammation by mediating the adhesion of cells to the vascular lining. It exhibits structural features such as the presence of lectin- and EGF-like domains followed by short consensus repeat (SCR) domains that contain 6 conserved cysteine residues. These proteins are part of the selectin family of cell adhesion molecules. Adhesion molecules participate in the interaction between leukocytes and the endothelium and appear to be involved in the pathogenesis of atherosclerosis. [provided by RefSeq, Jul 2008] (NCBI Entrez Gene Database, 6401)

Set type: biological term
Association: gene-biological term associations from literature-supported statements describing functions of genes
Measurement: association by literature curation

Genes (9):
- SELL (selectin L)
- F7 (coagulation factor VII)
- TNF (tumor necrosis factor)
- HOXA9 (homeobox A9)
- PAPPA (pappalysin 1)
- SELP (selectin P)
- SELE (selectin E)
- RGS5 (regulator of G protein signaling 5)
- ATP1B1 (ATPase Na+/K+ transporting subunit beta 1)
